# N-acylneuraminate-9-phosphate synthase activity

Organism: Gallus gallus
Source: Gene Ontology annotations
Aspect: molecular function
Evidence codes: IEA electronic annotation

Catalysis of the reaction: H2O + phosphoenolpyruvate + N-acyl-D-mannosamine 6-phosphate = phosphate + N-acylneuraminate 9-phosphate.

Genes annotated directly (1):
- NANS (N-acetylneuraminate synthase): enables, IEA

Identifier: GO:0047444
Synonyms: N-acetylneuraminic acid phosphate synthase activity
Parent terms: is a transferase activity, transferring alkyl or aryl (other than methyl) groups
